Human adenovirus 5 IVa2
Homo sapiens, Enrichr library Virus-Host PPI P-HIPSTer 2020

Set type: human proteins that interact, or are predicted to interact, with a virus or viral protein
Resource: http://phipster.org/

Genes (55):
- FN1 (fibronectin 1)
- ABCC6 (ATP binding cassette subfamily C member 6)
- ABCC8 (ATP binding cassette subfamily C member 8)
- ABCC11 (ATP binding cassette subfamily C member 11)
- ABCB11 (ATP binding cassette subfamily B member 11)
- ABCA8 (ATP binding cassette subfamily A member 8)
- YWHAG (tyrosine 3-monooxygenase/tryptophan 5-monooxygenase activation protein gamma)
- EZR (ezrin)
- ABCA6 (ATP binding cassette subfamily A member 6)
- ABCA2 (ATP binding cassette subfamily A member 2)
- TAP1 (transporter 1, ATP binding cassette subfamily B member)
- ABCC9 (ATP binding cassette subfamily C member 9)
- ABCB4 (ATP binding cassette subfamily B member 4)
- ATM (ATM serine/threonine kinase)
- BRCA1 (BRCA1 DNA repair associated)
- ABCA7 (ATP binding cassette subfamily A member 7)
- PKM (pyruvate kinase M1/2)
- YWHAE (tyrosine 3-monooxygenase/tryptophan 5-monooxygenase activation protein epsilon)
- ABCC1 (ATP binding cassette subfamily C member 1 (ABCC1 blood group))
- YWHAQ (tyrosine 3-monooxygenase/tryptophan 5-monooxygenase activation protein theta)
- STAT3 (signal transducer and activator of transcription 3)
- YWHAH (tyrosine 3-monooxygenase/tryptophan 5-monooxygenase activation protein eta)
- MSN (moesin)
- ABCA5 (ATP binding cassette subfamily A member 5)
- TK1 (thymidine kinase 1)
- ABCG5 (ATP binding cassette subfamily G member 5)
- YWHAZ (tyrosine 3-monooxygenase/tryptophan 5-monooxygenase activation protein zeta)
- ABCA3 (ATP binding cassette subfamily A member 3)
- GRB2 (growth factor receptor bound protein 2)
- ESR1 (estrogen receptor 1)
- ABCG4 (ATP binding cassette subfamily G member 4)
- ABCA9 (ATP binding cassette subfamily A member 9)
- APP (amyloid beta precursor protein)
- SRC (SRC proto-oncogene, non-receptor tyrosine kinase)
- ABCA10 (ATP binding cassette subfamily A member 10)
- ABCA1 (ATP binding cassette subfamily A member 1)
- TERF2 (telomeric repeat binding factor 2)
- UBC (ubiquitin C)
- CFTR (CF transmembrane conductance regulator)
- ABCE1 (ATP binding cassette subfamily E member 1)
- YWHAB (tyrosine 3-monooxygenase/tryptophan 5-monooxygenase activation protein beta)
- STAT1 (signal transducer and activator of transcription 1)
- ABCC2 (ATP binding cassette subfamily C member 2)
- VCP (valosin containing protein)
- SFN (stratifin)
- ABCG2 (ATP binding cassette subfamily G member 2 (JR blood group))
- UBD (ubiquitin like modifier D)
- RAD23B (RAD23 nucleotide excision repair protein B)
- ABCC10 (ATP binding cassette subfamily C member 10)
- ABCC3 (ATP binding cassette subfamily C member 3)
- ABCG8 (ATP binding cassette subfamily G member 8)
- TAP2 (transporter 2, ATP binding cassette subfamily B member)
- ABCC12 (ATP binding cassette subfamily C member 12)
- ABCA12 (ATP binding cassette subfamily A member 12)
- ITGA4 (integrin subunit alpha 4)
